Organism: Mus musculus
Source: Enrichr library MGI Mammalian Phenotype 2017
Set type: genes associated with a phenotype

Genes (9):
- Slc6a5 (solute carrier family 6 (neurotransmitter transporter, glycine), member 5)
- Aspa (aspartoacylase)
- Slc32a1 (solute carrier family 32 (GABA vesicular transporter), member 1)
- Glrb (glycine receptor, beta subunit)
- Glra1 (glycine receptor, alpha 1 subunit)
- PCDHG
- Dscam (DS cell adhesion molecule)
- Clcn1 (chloride channel, voltage-sensitive 1)
- Wnt1 (WNT family member 1)

Set: MP:0004143 muscle hypertonia
